# Amex_162, allen brain

Organism: Homo sapiens
Source: Human Reference Atlas ASCT+B tables
Organ: allen brain
References: Siletti, Kimberly et al. 2022. "Transcriptomic diversity of cell types across the adult human brain." bioRxiv. https://doi.org/10.1101/2022.10.12.511898; https://doi.org/10.1101/2022.10.12.511898

Gene markers (3):
- AC067959.1
- CCBE1 (collagen and calcium binding EGF domains 1)
- POSTN (periostin)

Located in: gray matter of forebrain
